Organism: Homo sapiens
Source: MSigDB 2026.2.Hs, Human Phenotype Ontology

Members (14):
DCLRE1C, PRKCD, IFNGR1, RNF168, ITPR3, IFIH1, RAG2, HLA-DRB1, AK2, NFATC2, TNFRSF9, RAC2, RAG1, LRBA

Gene list: HP_GENERALIZED_LYMPHADENOPATHY
Generalized lymphadenopathy. A generalized form of lymphadenopathy. [https://orcid.org/0000-0002-0736-9199]
Exact source: HP:0008940
